Organism: Saccharomyces cerevisiae S288C
Source: Saccharomyces Genome Database phenotype annotations

Genes whose perturbation gives this phenotype (1):
- SUR2 (sphingosine hydroxylase): null, classical genetics, shift in the predominant species of IPC from CER44:0;4 to CER44:0;3 PMID:36897280

Phenotype: chemical compound accumulation: abnormal (inositol phosphoceramide)
Parent terms: is a chemical compound accumulation: abnormal
